U4atac snRNA binding (GO:0030622)
Mus musculus, miEAA, GO Annotations indirect mature

microRNAs (7):
mmu-miR-129-1-3p mmu-miR-129-2-3p mmu-miR-1892 mmu-miR-1896 mmu-miR-335-3p mmu-miR-3961 mmu-miR-5120
